Phenotype: toxin resistance: increased (part 5 of 6)
Species: Saccharomyces cerevisiae S288C
Database: Saccharomyces Genome Database phenotype annotations
Description: The level of resistance to toxins, poisonous compounds that are produced by cells or organisms.
Child terms with annotated genes: toxin resistance: increased (dermaseptin s3(1-16)-NH2) (22); toxin resistance: increased (Ala-Eth) (58); toxin resistance: increased (syringomycin E) (2)

Genes whose perturbation gives this phenotype, continued:
- ULP1: conditional, systematic mutation set, permissive temperature (22°C) | Aβ42, increased resistance to the toxicity of Aβ42, a 42 AA aggregate prone proteolytic product of the hum PMID:32054832
- RPL2A: null, systematic mutation set, Aβ42, increased resistance to the toxicity of Aβ42, a 42 AA aggregate prone proteolytic product of the hum PMID:32054832
- DAL81: null, homozygous diploid, systematic mutation set, lactoferricin amino acids 1-11, a derivative of a human cati PMID:23208710
- NGR1: overexpression, systematic mutation set, α-synuclein, overexpression suppresses toxicity of α-syn PMID:28131822
- CLB5: null, homozygous diploid, systematic mutation set, lactoferricin amino acids 1-11, a derivative of a human cati PMID:23208710
- UBR1: null, classical genetics, dipeptide L-leucyl-L-ethionine PMID:9427760
- SAP155: overexpression, classical genetics, K. lactis zymocin PMID:11779790
- MKK1: null, classical genetics, angiogenin, null mutant attenuates toxicity associated with formation of human ANG protein aggregates upon overe PMID:28596290; null, classical genetics, optineurin, null mutant attenuates toxicity associated with formation of human OPTN protein aggregates upon over PMID:28596290
- NMA2: overexpression, classical genetics, 103Q, increased resistance to heterologous expression of Htt103Q, exon1 of huntingtin protein containing 1 PMID:23335597; overexpression, classical genetics, alpha-synuclein, increased resistance to heterologous expression of alpha-synuclein PMID:23335597
- KTI12: null, classical genetics, K. lactis zymocin; resistant to endogenously expressed gamma subunit as well as to exogenous holo-zy PMID:11296232; overexpression, classical genetics, K. lactis zymocin PMID:17367514; null, homozygous diploid, systematic mutation set, K. lactis zymocin; killer eclipse assay; full resistance PMID:18755837; 1 more
- MYO5 (myosin 5): null, homozygous diploid, competitive growth, MUC7 12-mer RKSYKCLHKRCR; cationic antimicrobial peptide derived from human salivary mucin PMID:19596888
- MSC1: conditional, systematic mutation set, permissive temperature (22°C) | Aβ42, increased resistance to the toxicity of Aβ42, a 42 AA aggregate prone proteolytic product of the hum PMID:32054832
- SET2 (histone methyltransferase SET2): conditional, systematic mutation set, permissive temperature (22°C) | Aβ42, increased resistance to the toxicity of Aβ42, a 42 AA aggregate prone proteolytic product of the hum PMID:32054832
- MEF1: null, homozygous diploid, systematic mutation set, MUC7 12-mer, a derivative of a human cationic antimicrobial  PMID:23208710; null, homozygous diploid, systematic mutation set, lactoferricin amino acids 1-11, a derivative of a human cati PMID:23208710
- PEX19: conditional, systematic mutation set, permissive temperature (22°C) | Aβ42, increased resistance to the toxicity of Aβ42, a 42 AA aggregate prone proteolytic product of the hum PMID:32054832
- RPP1: null, heterozygous diploid, systematic mutation set, lactoferricin amino acids 1-11, a derivative of a human cati PMID:23208710
- IFA38: null, systematic mutation set, A. fumigatus gliotoxin PMID:18212113
- VMA9: repressible, systematic mutation set, TDP-43; human RNA-binding protein that forms inclusions and aggregates in ALS disease models PMID:23104007
- AIM22: conditional, systematic mutation set, permissive temperature (22°C) | Aβ42, increased resistance to the toxicity of Aβ42, a 42 AA aggregate prone proteolytic product of the hum PMID:32054832
- FZO1: repressible, systematic mutation set, TDP-43; human RNA-binding protein that forms inclusions and aggregates in ALS disease models PMID:23104007
- QCR7: null, classical genetics, KM29 (2.5μM), significantly increased resistance to KM29, a small histatin 5-derived analog (YKRKFKRKY) of a human PMID:31843998
- YKT6: overexpression, systematic mutation set, α-synuclein, overexpression suppresses toxicity of α-syn PMID:28131822
- AIM4 (Aim4p): null, systematic mutation set, Aβ42, increased resistance to the toxicity of Aβ42, a 42 AA aggregate prone proteolytic product of the hum PMID:32054832
- ARG1: null, classical genetics, PAF26, de novo-designed antimicrobial hexapeptide; 64 uM PMID:21078184
- PHB2: null, systematic mutation set, Aβ42, increased resistance to the toxicity of Aβ42, a 42 AA aggregate prone proteolytic product of the hum PMID:32054832
- YPS6: null, systematic mutation set, Aβ42, increased resistance to the toxicity of Aβ42, a 42 AA aggregate prone proteolytic product of the hum PMID:32054832
- CCT4: conditional, systematic mutation set, permissive temperature (22°C) | Aβ42, increased resistance to the toxicity of Aβ42, a 42 AA aggregate prone proteolytic product of the hum PMID:32054832
- RRT2: null, classical genetics, ATP ribosylase domain of DT (DTA); phenotype consistent with defects in dipthamide formation; less r PMID:23468660
- MED4: conditional, systematic mutation set, permissive temperature (22°C) | Aβ42, increased resistance to the toxicity of Aβ42, a 42 AA aggregate prone proteolytic product of the hum PMID:32054832
- SMY2: null, systematic mutation set, Htt103Q PMID:15806102
- ORC6: conditional, systematic mutation set, permissive temperature (22°C) | Aβ42, increased resistance to the toxicity of Aβ42, a 42 AA aggregate prone proteolytic product of the hum PMID:32054832
- ARN2: repressible, systematic mutation set, TDP-43; human RNA-binding protein that forms inclusions and aggregates in ALS disease models PMID:23104007
- RTG2: null, systematic mutation set, A. fumigatus gliotoxin PMID:18212113
- ATS1: null, homozygous diploid, systematic mutation set, K. lactis zymocin; killer eclipse assay; full resistance PMID:18755837; null, classical genetics, γ-toxin PMID:25543256; null, classical genetics, diptheria toxin PMID:25543256; 1 more
- HMX1: null, systematic mutation set, Aβ42, increased resistance to the toxicity of Aβ42, a 42 AA aggregate prone proteolytic product of the hum PMID:32054832
- ISU1 (iron-binding protein ISU1): repressible, systematic mutation set, TDP-43; human RNA-binding protein that forms inclusions and aggregates in ALS disease models PMID:23104007
- CPP1 (cysteine-rich palmitoylated domain-containing protein CPP1): null, systematic mutation set, Htt103Q PMID:15806102
- GAS3: null, systematic mutation set, Aβ42, increased resistance to the toxicity of Aβ42, a 42 AA aggregate prone proteolytic product of the hum PMID:32054832
- RRD1: null, homozygous diploid, systematic mutation set, MUC7 12-mer, a derivative of a human cationic antimicrobial  PMID:23208710
- PSP1: overexpression, systematic mutation set, α-synuclein, overexpression suppresses toxicity of α-syn PMID:28131822
- HIT1: null, homozygous diploid, systematic mutation set, K. lactis zymocin; killer eclipse assay; partial resistance PMID:18755837; null, homozygous diploid, systematic mutation set, cathelicidin KR20, a derivative of a human cationic antimicr PMID:23208710
- IMG2: null, systematic mutation set, Aβ42, increased resistance to the toxicity of Aβ42, a 42 AA aggregate prone proteolytic product of the hum PMID:32054832
- MRS6: conditional, systematic mutation set, permissive temperature (22°C) | Aβ42, increased resistance to the toxicity of Aβ42, a 42 AA aggregate prone proteolytic product of the hum PMID:32054832
- SLK19: null, systematic mutation set, Aβ42, increased resistance to the toxicity of Aβ42, a 42 AA aggregate prone proteolytic product of the hum PMID:32054832
- ELP4: null, homozygous diploid, systematic mutation set, K. lactis zymocin; killer eclipse assay; full resistance PMID:18755837
- AFG3: null, homozygous diploid, systematic mutation set, MUC7 12-mer, a derivative of a human cationic antimicrobial  PMID:23208710
- ARG4: null, classical genetics, PAF26, de novo-designed antimicrobial hexapeptide; 64 uM PMID:21078184
- COX12: null, classical genetics, KM29 (2.5μM), significantly increased resistance to KM29, a small histatin 5-derived analog (YKRKFKRKY) of a human PMID:31843998
- HSP150: overexpression, classical genetics, tobacco antifungal protein osmotin PMID:9192695
- DPH6: null, classical genetics, diphtheria toxin PMID:23169644; null, classical genetics, ATP ribosylase domain of DT (DTA); phenotype consistent with defects in dipthamide formation; less r PMID:23468660
- FIG4: null, systematic mutation set, Aβ42, increased resistance to the toxicity of Aβ42, a 42 AA aggregate prone proteolytic product of the hum PMID:32054832
- ATG41: overexpression, systematic mutation set, α-synuclein, overexpression suppresses toxicity of α-syn PMID:28131822
- HLJ1: null, systematic mutation set, Aβ42, increased resistance to the toxicity of Aβ42, a 42 AA aggregate prone proteolytic product of the hum PMID:32054832
- ATG14: null, systematic mutation set, Aβ42, increased resistance to the toxicity of Aβ42, a 42 AA aggregate prone proteolytic product of the hum PMID:32054832
- YSW1: null, systematic mutation set, Aβ42, increased resistance to the toxicity of Aβ42, a 42 AA aggregate prone proteolytic product of the hum PMID:32054832
- TMH11: repressible, systematic mutation set, TDP-43; human RNA-binding protein that forms inclusions and aggregates in ALS disease models PMID:23104007
- NOP56: conditional, systematic mutation set, permissive temperature (22°C) | Aβ42, increased resistance to the toxicity of Aβ42, a 42 AA aggregate prone proteolytic product of the hum PMID:32054832
- BCK2: overexpression, systematic mutation set, α-synuclein, overexpression suppresses toxicity of α-syn PMID:28131822
- YDL118W: null, homozygous diploid, systematic mutation set, MUC7 12-mer, a derivative of a human cationic antimicrobial  PMID:23208710; null, homozygous diploid, systematic mutation set, lactoferricin amino acids 1-11, a derivative of a human cati PMID:23208710
- MSE1: repressible, systematic mutation set, TDP-43; human RNA-binding protein that forms inclusions and aggregates in ALS disease models PMID:23104007
- DED81: conditional, systematic mutation set, permissive temperature (22°C) | Aβ42, increased resistance to the toxicity of Aβ42, a 42 AA aggregate prone proteolytic product of the hum PMID:32054832
- POL2: null, heterozygous diploid, systematic mutation set, cathelicidin KR20, a derivative of a human cationic antimicr PMID:23208710
- CHS3: null, homozygous diploid, systematic mutation set, K. lactis zymocin; killer eclipse assay; full resistance PMID:18755837
- OCA6: null, homozygous diploid, competitive growth, MUC7 12-mer RKSYKCLHKRCR; cationic antimicrobial peptide derived from human salivary mucin PMID:19596888; null, systematic mutation set, TDP-43; human RNA-binding protein that forms inclusions and aggregates in ALS disease models PMID:23104007
- YNL226W: repressible, systematic mutation set, TDP-43; human RNA-binding protein that forms inclusions and aggregates in ALS disease models PMID:23104007
- TPS3: overexpression, systematic mutation set, α-synuclein, overexpression suppresses toxicity of α-syn PMID:28131822
- MRPL51: repressible, systematic mutation set, TDP-43; human RNA-binding protein that forms inclusions and aggregates in ALS disease models PMID:23104007
- STV1: null, systematic mutation set, Aβ42, increased resistance to the toxicity of Aβ42, a 42 AA aggregate prone proteolytic product of the hum PMID:32054832
- YML089C: repressible, systematic mutation set, TDP-43; human RNA-binding protein that forms inclusions and aggregates in ALS disease models PMID:23104007
- NTF2 (Ran GTPase-binding protein NTF2): conditional, systematic mutation set, permissive temperature (22°C) | Aβ42, increased resistance to the toxicity of Aβ42, a 42 AA aggregate prone proteolytic product of the hum PMID:32054832
- CKA2 (casein kinase 2 catalytic subunit CKA2): null, classical genetics, alpha-synuclein PMID:18634833; null, homozygous diploid, systematic mutation set, K. lactis zymocin; killer eclipse assay; full resistance PMID:18755837
- MET30: conditional, systematic mutation set, permissive temperature (22°C) | Aβ42, increased resistance to the toxicity of Aβ42, a 42 AA aggregate prone proteolytic product of the hum PMID:32054832
- ARG7: null, systematic mutation set, Htt103Q PMID:15806102; null, classical genetics, PAF26, de novo-designed antimicrobial hexapeptide; 64 uM PMID:21078184; null, classical genetics, increased resistance to treatment with the 1 µM of the antifungal plant defensin Ppdef1 PMID:38248963
- ALG1: conditional, systematic mutation set, permissive temperature (22°C) | Aβ42, increased resistance to the toxicity of Aβ42, a 42 AA aggregate prone proteolytic product of the hum PMID:32054832
- PAT1: conditional, systematic mutation set, permissive temperature (22°C) | Aβ42, increased resistance to the toxicity of Aβ42, a 42 AA aggregate prone proteolytic product of the hum PMID:32054832
- NRG1: null, homozygous diploid, systematic mutation set, lactoferricin amino acids 1-11, a derivative of a human cati PMID:23208710
- SPT21: null, systematic mutation set, Aβ42, increased resistance to the toxicity of Aβ42, a 42 AA aggregate prone proteolytic product of the hum PMID:32054832
- PSR1: overexpression, systematic mutation set, α-synuclein, overexpression suppresses toxicity of α-syn PMID:28131822
- PKH2: null, homozygous diploid, systematic mutation set, MUC7 12-mer, a derivative of a human cationic antimicrobial  PMID:23208710
- YLR402W: null, systematic mutation set, Aβ42, increased resistance to the toxicity of Aβ42, a 42 AA aggregate prone proteolytic product of the hum PMID:32054832
- OSH3: overexpression, systematic mutation set, α-synuclein, overexpression suppresses toxicity of α-syn PMID:28131822
- VPS60: null, homozygous diploid, systematic mutation set, histatin 12-mer, a derivative of a human cationic antimicrob PMID:23208710
- POM34: null, systematic mutation set, Aβ42, increased resistance to the toxicity of Aβ42, a 42 AA aggregate prone proteolytic product of the hum PMID:32054832
- SEC7: overexpression, classical genetics, elevated temperature (38°C) | heat shock (37°C) | Htt103Q (), increases the growth rate in exponential phase that is decreased in wt cells upon heterologous expre PMID:37640758
- RNQ1: null, classical genetics, Htt103Q PMID:15806102; null, systematic mutation set, Htt103Q PMID:15806102
- PBN1: conditional, systematic mutation set, permissive temperature (22°C) | Aβ42, increased resistance to the toxicity of Aβ42, a 42 AA aggregate prone proteolytic product of the hum PMID:32054832
- SIR1: null, classical genetics, Pichia acaciae toxin PMID:16630280
- PRD1: overexpression, classical genetics, α-synuclein, increasing copy number rescues growth defects induced by high-level expression of α-synuclein PMID:38906862
- BAS1: conditional, systematic mutation set, permissive temperature (22°C) | Aβ42, increased resistance to the toxicity of Aβ42, a 42 AA aggregate prone proteolytic product of the hum PMID:32054832
- MRPL4: null, homozygous diploid, systematic mutation set, cathelicidin KR20, a derivative of a human cationic antimicr PMID:23208710
- PAN1: null, heterozygous diploid, systematic mutation set, cathelicidin KR20, a derivative of a human cationic antimicr PMID:23208710
- HSP104: null, systematic mutation set, Htt103Q PMID:15806102; overexpression, systematic mutation set, TDP-43; human RNA-binding protein that forms inclusions and aggregates in ALS disease models PMID:24336168; activation, classical genetics, reduced alpha-synuclein, FUS and TDP-43 proteotoxicity PMID:24439375; 9 more
- ERG27: conditional, systematic mutation set, permissive temperature (22°C) | Aβ42, increased resistance to the toxicity of Aβ42, a 42 AA aggregate prone proteolytic product of the hum PMID:32054832
- PIR3: overexpression, classical genetics, tobacco antifungal protein osmotin PMID:9192695; null, classical genetics, melittin, a pore forming antimicrobial peptide from honeybee venom; 32 uM PMID:21078184
- STE5: null, classical genetics, PAF26, de novo-designed antimicrobial hexapeptide; 64 uM PMID:21078184
- SNF4: conditional, systematic mutation set, permissive temperature (22°C) | Aβ42, increased resistance to the toxicity of Aβ42, a 42 AA aggregate prone proteolytic product of the hum PMID:32054832; null, systematic mutation set, Aβ42, increased resistance to the toxicity of Aβ42, a 42 AA aggregate prone proteolytic product of the hum PMID:32054832
- CMR1 (Cmr1p): null, systematic mutation set, Aβ42, increased resistance to the toxicity of Aβ42, a 42 AA aggregate prone proteolytic product of the hum PMID:32054832
- YPR127W: null, systematic mutation set, Aβ42, increased resistance to the toxicity of Aβ42, a 42 AA aggregate prone proteolytic product of the hum PMID:32054832
- TRM9: null, classical genetics, K. lactis zymocin; 60% (v/v) PMID:16390459; reduction of function, classical genetics, K. lactis zymocin; killer eclipse assay PMID:18657261; null, homozygous diploid, systematic mutation set, K. lactis zymocin; killer eclipse assay; full resistance PMID:18755837
- YPR126C: null, systematic mutation set, Aβ42, increased resistance to the toxicity of Aβ42, a 42 AA aggregate prone proteolytic product of the hum PMID:32054832
- LOC1: null, homozygous diploid, systematic mutation set, K. lactis zymocin; killer eclipse assay; full resistance PMID:18755837
- TIS11: overexpression, systematic mutation set, TDP-43; human RNA-binding protein that forms inclusions and aggregates in ALS disease models PMID:24336168; overexpression, systematic mutation set, α-synuclein, overexpression suppresses toxicity of α-syn PMID:28131822
- SEC3: conditional, systematic mutation set, permissive temperature (22°C) | Aβ42, increased resistance to the toxicity of Aβ42, a 42 AA aggregate prone proteolytic product of the hum PMID:32054832
- YNL190W: null, classical genetics, PAF26, de novo-designed antimicrobial hexapeptide; 64 uM PMID:21078184
- CTH1: overexpression, systematic mutation set, α-synuclein, overexpression suppresses toxicity of α-syn PMID:28131822
- PTK2: null, classical genetics, K. lactis zymocin; exogenously expressed gamma subunit PMID:15104597
- NNF1 (MIND complex subunit NNF1): conditional, systematic mutation set, permissive temperature (22°C) | Aβ42, increased resistance to the toxicity of Aβ42, a 42 AA aggregate prone proteolytic product of the hum PMID:32054832
- PRP19: conditional, systematic mutation set, permissive temperature (22°C) | Aβ42, increased resistance to the toxicity of Aβ42, a 42 AA aggregate prone proteolytic product of the hum PMID:32054832
- SEC53: conditional, systematic mutation set, permissive temperature (22°C) | Aβ42, increased resistance to the toxicity of Aβ42, a 42 AA aggregate prone proteolytic product of the hum PMID:32054832
- SAP30: repressible, systematic mutation set, TDP-43; human RNA-binding protein that forms inclusions and aggregates in ALS disease models PMID:23104007
- SIR2: null, classical genetics, Pichia acaciae toxin PMID:16630280
- SEC65: conditional, systematic mutation set, permissive temperature (22°C) | Aβ42, increased resistance to the toxicity of Aβ42, a 42 AA aggregate prone proteolytic product of the hum PMID:32054832
- YML131W (uncharacterized protein): null, systematic mutation set, Aβ42, increased resistance to the toxicity of Aβ42, a 42 AA aggregate prone proteolytic product of the hum PMID:32054832
- YGR079W: null, systematic mutation set, Aβ42, increased resistance to the toxicity of Aβ42, a 42 AA aggregate prone proteolytic product of the hum PMID:32054832
- URN1: null, homozygous diploid, systematic mutation set, lactoferricin amino acids 1-11, a derivative of a human cati PMID:23208710
- SVF1: null, homozygous diploid, competitive growth, MUC7 12-mer RKSYKCLHKRCR; cationic antimicrobial peptide derived from human salivary mucin PMID:19596888; null, systematic mutation set, Aβ42, increased resistance to the toxicity of Aβ42, a 42 AA aggregate prone proteolytic product of the hum PMID:32054832
- COX5A: null, classical genetics, resistance to human 43-kDa TAR DNA binding protein (TDP-43) implicated in amyotrophic lateral sclero PMID:21471218
- HMI1: null, homozygous diploid, systematic mutation set, MUC7 12-mer, a derivative of a human cationic antimicrobial  PMID:23208710
- MUP1: repressible, systematic mutation set, TDP-43; human RNA-binding protein that forms inclusions and aggregates in ALS disease models PMID:23104007
- YTH1: overexpression, systematic mutation set, α-synuclein, overexpression suppresses toxicity of α-syn PMID:28131822
- ADY3: overexpression, systematic mutation set, TDP-43; human RNA-binding protein that forms inclusions and aggregates in ALS disease models PMID:24336168
- TYS1: null, heterozygous diploid, systematic mutation set, lactoferricin amino acids 1-11, a derivative of a human cati PMID:23208710
- YLR030W: null, systematic mutation set, Aβ42, increased resistance to the toxicity of Aβ42, a 42 AA aggregate prone proteolytic product of the hum PMID:32054832
- YGL218W: null, systematic mutation set, Aβ42, increased resistance to the toxicity of Aβ42, a 42 AA aggregate prone proteolytic product of the hum PMID:32054832
- YDR114C (uncharacterized protein): repressible, systematic mutation set, TDP-43; human RNA-binding protein that forms inclusions and aggregates in ALS disease models PMID:23104007
- OXA1: null, classical genetics, resistance to human 43-kDa TAR DNA binding protein (TDP-43) implicated in amyotrophic lateral sclero PMID:21471218
- CEP3: conditional, systematic mutation set, permissive temperature (22°C) | Aβ42, increased resistance to the toxicity of Aβ42, a 42 AA aggregate prone proteolytic product of the hum PMID:32054832
- YDL062W: null, homozygous diploid, systematic mutation set, K. lactis zymocin; killer eclipse assay; partial resistance PMID:18755837
- SPE1: repressible, systematic mutation set, TDP-43; human RNA-binding protein that forms inclusions and aggregates in ALS disease models PMID:23104007
- RPN12: conditional, systematic mutation set, permissive temperature (22°C) | Aβ42, increased resistance to the toxicity of Aβ42, a 42 AA aggregate prone proteolytic product of the hum PMID:32054832
- PIN4: repressible, systematic mutation set, TDP-43; human RNA-binding protein that forms inclusions and aggregates in ALS disease models PMID:23104007
- MRPL8: null, homozygous diploid, systematic mutation set, MUC7 12-mer, a derivative of a human cationic antimicrobial  PMID:23208710
- RPS13: conditional, systematic mutation set, permissive temperature (22°C) | Aβ42, increased resistance to the toxicity of Aβ42, a 42 AA aggregate prone proteolytic product of the hum PMID:32054832
- SDS3 (Sds3p): conditional, systematic mutation set, permissive temperature (22°C) | Aβ42, increased resistance to the toxicity of Aβ42, a 42 AA aggregate prone proteolytic product of the hum PMID:32054832
- YOL050C: null, systematic mutation set, Aβ42, increased resistance to the toxicity of Aβ42, a 42 AA aggregate prone proteolytic product of the hum PMID:32054832
- SNO2: null, systematic mutation set, Aβ42, increased resistance to the toxicity of Aβ42, a 42 AA aggregate prone proteolytic product of the hum PMID:32054832
- PMA1: unspecified, classical genetics, K. lactis zymocin; exogenously expressed gamma subunit PMID:15104597
- YML009C-A: repressible, systematic mutation set, TDP-43; human RNA-binding protein that forms inclusions and aggregates in ALS disease models PMID:23104007
- LSM1: null, systematic mutation set, Aβ42, increased resistance to the toxicity of Aβ42, a 42 AA aggregate prone proteolytic product of the hum PMID:32054832
- HHT1: null, systematic mutation set, Aβ42, increased resistance to the toxicity of Aβ42, a 42 AA aggregate prone proteolytic product of the hum PMID:32054832
- MTC7: null, systematic mutation set, Aβ42, increased resistance to the toxicity of Aβ42, a 42 AA aggregate prone proteolytic product of the hum PMID:32054832
- SAP190: null, classical genetics, K. lactis zymocin PMID:11779790; null, systematic mutation set, Aβ42, increased resistance to the toxicity of Aβ42, a 42 AA aggregate prone proteolytic product of the hum PMID:32054832
- MRPL36: repressible, systematic mutation set, TDP-43; human RNA-binding protein that forms inclusions and aggregates in ALS disease models PMID:23104007
- MTG1: null, homozygous diploid, systematic mutation set, MUC7 12-mer, a derivative of a human cationic antimicrobial  PMID:23208710
- RRG1 (Rrg1p): repressible, systematic mutation set, TDP-43; human RNA-binding protein that forms inclusions and aggregates in ALS disease models PMID:23104007; null, homozygous diploid, systematic mutation set, cathelicidin KR20, a derivative of a human cationic antimicr PMID:23208710
- HOL1: null, systematic mutation set, Aβ42, increased resistance to the toxicity of Aβ42, a 42 AA aggregate prone proteolytic product of the hum PMID:32054832
- YGL235W: null, systematic mutation set, A. fumigatus gliotoxin PMID:18212113
- INP1: null, systematic mutation set, Aβ42, increased resistance to the toxicity of Aβ42, a 42 AA aggregate prone proteolytic product of the hum PMID:32054832
- YOL029C: null, systematic mutation set, Aβ42, increased resistance to the toxicity of Aβ42, a 42 AA aggregate prone proteolytic product of the hum PMID:32054832
- SAN1: overexpression, systematic mutation set, α-synuclein, overexpression suppresses toxicity of α-syn PMID:28131822
- NUS1: conditional, systematic mutation set, permissive temperature (22°C) | Aβ42, increased resistance to the toxicity of Aβ42, a 42 AA aggregate prone proteolytic product of the hum PMID:32054832
- UTH1: null, homozygous diploid, systematic mutation set, MUC7 12-mer, a derivative of a human cationic antimicrobial  PMID:23208710; null, homozygous diploid, systematic mutation set, histatin 12-mer, a derivative of a human cationic antimicrob PMID:23208710; null, homozygous diploid, systematic mutation set, lactoferricin amino acids 1-11, a derivative of a human cati PMID:23208710
- IMG1: null, homozygous diploid, systematic mutation set, MUC7 12-mer, a derivative of a human cationic antimicrobial  PMID:23208710
- VTS1: overexpression, systematic mutation set, TDP-43; human RNA-binding protein that forms inclusions and aggregates in ALS disease models PMID:24336168
- ARX1: null, homozygous diploid, systematic mutation set, K. lactis zymocin; killer eclipse assay; partial resistance PMID:18755837
- VPS27: null, homozygous diploid, systematic mutation set, cathelicidin KR20, a derivative of a human cationic antimicr PMID:23208710; null, homozygous diploid, systematic mutation set, histatin 12-mer, a derivative of a human cationic antimicrob PMID:23208710; null, homozygous diploid, systematic mutation set, lactoferricin amino acids 1-11, a derivative of a human cati PMID:23208710
- RPL19B: null, homozygous diploid, systematic mutation set, K. lactis zymocin; killer eclipse assay; partial resistance PMID:18755837
- QNS1: overexpression, classical genetics, 103Q, increased resistance to heterologous expression of Htt103Q, exon1 of huntingtin protein containing 1 PMID:23335597; overexpression, classical genetics, alpha-synuclein, increased resistance to heterologous expression of alpha-synuclein PMID:23335597
- KTI11: null, classical genetics, diphtheria toxin PMID:18627462; dominant negative, classical genetics, K. lactis zymocin; killer eclipse assay; full resistance PMID:18755837; unspecified, classical genetics, diptheria toxin PMID:3915773; 6 more
- GCR2: repressible, systematic mutation set, TDP-43; human RNA-binding protein that forms inclusions and aggregates in ALS disease models PMID:23104007
- MLP1: null, classical genetics, PAF26, de novo-designed antimicrobial hexapeptide; 64 uM PMID:21078184
- LST7: null, homozygous diploid, systematic mutation set, MUC7 12-mer, a derivative of a human cationic antimicrobial  PMID:23208710; null, homozygous diploid, systematic mutation set, lactoferricin amino acids 1-11, a derivative of a human cati PMID:23208710
- YLR456W: null, systematic mutation set, A. fumigatus gliotoxin PMID:18212113
- COG7: overexpression, systematic mutation set, α-synuclein, overexpression suppresses toxicity of α-syn PMID:28131822
- DOA4: null, classical genetics, alpha-synuclein PMID:18634833; null, homozygous diploid, systematic mutation set, cathelicidin KR20, a derivative of a human cationic antimicr PMID:23208710; null, homozygous diploid, systematic mutation set, histatin 12-mer, a derivative of a human cationic antimicrob PMID:23208710; 1 more
- ERG6: repressible, systematic mutation set, TDP-43; human RNA-binding protein that forms inclusions and aggregates in ALS disease models PMID:23104007
- MDM35: null, systematic mutation set, Aβ42, increased resistance to the toxicity of Aβ42, a 42 AA aggregate prone proteolytic product of the hum PMID:32054832
- NCS6: null, homozygous diploid, systematic mutation set, K. lactis zymocin; killer eclipse assay; full resistance PMID:18755837
- POP3 (Pop3p): conditional, systematic mutation set, permissive temperature (22°C) | Aβ42, increased resistance to the toxicity of Aβ42, a 42 AA aggregate prone proteolytic product of the hum PMID:32054832
- RPB2: conditional, systematic mutation set, permissive temperature (22°C) | Aβ42, increased resistance to the toxicity of Aβ42, a 42 AA aggregate prone proteolytic product of the hum PMID:32054832
